Organism: Gallus gallus
Source: miEAA, miRBase Seed family mature

microRNAs (1):
gga-miR-1464

microRNA set: GCUGUUU
